ACETYLCHOLINE-GATED CHANNEL COMPLEX
Homo sapiens, Enrichr library COMPARTMENTS Curated 2025

Set type: proteins located in a subcellular compartment
Resource: https://compartments.jensenlab.org/Search

Genes (16):
CHRNA5 STXBP5 CHRNA1 CHRNA3 CHRNB3 CHRND CHRFAM7A CHRNB1 CHRNB2 CHRNB4 CHRNA6 CHRNA2 CHRNG CHRNA4 CHRNE CHRNA9
